Organism: Mus musculus
Source: Rat Genome Database disease ontology annotations
Evidence codes: IAGP association of genotype and phenotype; ISO sequence orthology

Genes annotated directly (2):
- Trpm4 (transient receptor potential cation channel, subfamily M, member 4): ISO from ClinVar PMID:20562447
- Scn5a (sodium channel, voltage-gated, type V, alpha): IAGP from MouseDO; ISO from ClinVar PMID:10471492; ISO from ClinVar PMID:29806494 | susceptibility, ISO from OMIM

Disease: progressive familial heart block type IA
A progressive familial heart block characterized by autosomal dominant inheritance of cardiac bundle branch disorder that may progress to complete heart block that has material basis in mutation in the SCN5A gene on chromosome 3p21.
Identifier: DOID:0111074
Synonyms: PCCD; PFHB1A; PFHBIA; PROGRESSIVE FAMILIAL HEART BLOCK, TYPE 1A
Parent terms: is a autosomal dominant disease; is a Bundle-Branch Block; is a Progressive Familial Heart Block Type I
